microRNA set: PPP2R5E
Species: Homo sapiens
Database: miEAA, miRTarBase mature

microRNAs (70):
- hsa-let-7b-5p
- hsa-let-7c-5p
- hsa-miR-101-3p
- hsa-miR-101-5p
- hsa-miR-125a-5p
- hsa-miR-1262
- hsa-miR-1265
- hsa-miR-1277-5p
- hsa-miR-143-3p
- hsa-miR-1468-3p
- hsa-miR-181a-5p
- hsa-miR-181b-5p
- hsa-miR-181c-5p
- hsa-miR-181d-5p
- hsa-miR-190a-3p
- hsa-miR-19a-3p
- hsa-miR-19b-3p
- hsa-miR-218-5p
- hsa-miR-2355-5p
- hsa-miR-23a-3p
- hsa-miR-3138
- hsa-miR-3163
- hsa-miR-3605-5p
- hsa-miR-365a-3p
- hsa-miR-3664-3p
- hsa-miR-3941
- hsa-miR-3973
- hsa-miR-410-3p
- hsa-miR-4262
- hsa-miR-4272
- hsa-miR-4452
- hsa-miR-466
- hsa-miR-4662a-3p
- hsa-miR-4672
- hsa-miR-4701-3p
- hsa-miR-4708-5p
- hsa-miR-4712-3p
- hsa-miR-4731-3p
- hsa-miR-4770
- hsa-miR-4801
- hsa-miR-5011-5p
- hsa-miR-510-3p
- hsa-miR-510-5p
- hsa-miR-520a-5p
- hsa-miR-520g-3p
- hsa-miR-520h
- hsa-miR-525-5p
- hsa-miR-548ae-3p
- hsa-miR-548ah-3p
- hsa-miR-548aj-3p
- hsa-miR-548aj-5p
- hsa-miR-548am-3p
- hsa-miR-548aq-3p
- hsa-miR-548aw
- hsa-miR-548f-5p
- hsa-miR-548g-5p
- hsa-miR-548j-3p
- hsa-miR-548l
- hsa-miR-548x-3p
- hsa-miR-548x-5p
- hsa-miR-5586-5p
- hsa-miR-576-3p
- hsa-miR-582-5p
- hsa-miR-6088
- hsa-miR-6504-3p
- hsa-miR-6736-5p
- hsa-miR-6794-3p
- hsa-miR-6847-5p
- hsa-miR-6894-5p
- hsa-miR-873-5p
